Gene set: LINC00351
Species: Homo sapiens
Database: Enrichr library lncHUB lncRNA Co-Expression
Set type: genes whose expression correlates most with the named gene across public RNA-seq samples
Resource: https://amp.pharm.mssm.edu/lnchub/

Genes (100):
ABCA6, ABCC2, ADH6, AGT, AHSG, AKR1C4, AKR1C8, ALX1, AMY1B, AMY1C, APOA1, APOA2, APOB, APOH, APOM, AQP9, ASZ1, C10orf120, CBX8, CCDC34, CCL16, CCNB3, CDC123, CHST13, COX7B2,
CPB2, CPN1, CSAG1, CT45A1, DCAF8L2, DCD, DMBX1, F10, F2, FAM133A, FST, GABRR3, GALK1, GALR3, GAS2, GGH, GLYCTK, HES7, ITIH2, LCE1E, LINC02203, MAGEA12, MAGEA3, MAGEA6, MBNL3,
MPC1L, MTRNR2L11, MTTP, NAA11, NAT10, NIPSNAP1, NPB, NUDT5, OR2J3, OR4N4, OR8A1, OR8G1, OR8G5, PAGE1, PAGE2B, PAQR9, PCGF6, PCYT2, PDHX, PLA2G12B, PPIAL4D, PPIAL4E, PPP4R3C, PRPSAP1, RABEPK,
RFPL4B, RPL10L, SERPIND1, SGCZ, SIGMAR1, SLC38A3, SLITRK6, SMIM9, SMLR1, SOAT2, SPACA7, SSX1, STRC, TBC1D21, TBR1, TF, THPO, TNP1, TPTE, UGT1A1, UGT1A3, UGT1A4, UGT1A5, VIRMA, ZNF479
